# ONECUT2 human tf ARCHS4 coexpression

Organism: Homo sapiens
Source: Enrichr library ARCHS4 TFs Coexp
Set type: genes whose expression correlates most with the named gene across public RNA-seq samples
Resource: http://amp.pharm.mssm.edu/archs4

Genes (299):
NEFL, ONECUT1, TMEM169, RP3-415N12.1, RP11-361M10.3, HAUS1P3, PDE10A, APC2, TUBB2B, UNCX, PCDHA7, BPIFB9P, TACR2, AC009014.3, RAB11FIP2, CHST8, CCDC184, LRRC55, FZD3, CDKN1C, RAB2B, IGFBPL1, NFASC, RSPO3, LRFN5,
GTF2IRD1, GPM6A, DRD2, SHF, PAK3, KHDRBS3, ARK2C, XKR7, TRAM1L1, PITX2, RP11-598P20.3, VN1R76P, DGKH, MAP6, H3-3A, STMN1, METTL21AP1, VN1R42P, CCDC144NL, ANGPTL3, BTBD17, GAP43, RP11-18B3.3, ISLR2, PGM2L1,
ARMCX3, FAM171A1, PCDHB9, TUBB3, ZBTB41, RP4-614C10.1, TTC3, ANXA4, KLHL35, NEFM, POU2F2, ANKRD46, AMBP, RP11-342L8.2, MAPK8, UBN2, EBF3, RP11-108A14.2, DIO3, SOX12, SHC2, THSD7B, KIF3A, A1CF, MAP3K9,
MRPL49P1, DLL3, NEDD4, TRIM49D2, NHLH1, PLEKHA1, CPB2, INSM1, F13B, PAH, TMEM163, CCER2, ZNF608, ELAVL3, ONECUT3, CFTR, CILK1, GRM2, GDAP1L1, GPC2, AKAP6, MDGA1, BASP1, NALF1, MIB1,
RELN, EXOC5, FNBP1L, NEUROD4, AFDN, CELF3, CCDC148, GPR149, RPL5P14, TMA16P2, HDAC2, ZNF821, PPM1N, NEDD4L, NOVA1, HMGCS2, KLC1, CSNK1E, ZNF493, FIGNL2, RP11-201O14.1, TTBK2, CICP3, SLC17A6, ZNF91,
FAM131C, PRR36, CELSR3, SSTR2, PCDHB17P, NEUROG1, NR5A2, P2RX3, GREB1L, DPYSL4, BRSK2, NR2E3, STXBP4, CACNA1H, MAP1B, CNIH2, MLLT11, ZNF117, FIMP1, ST8SIA3, VBP1, USP17L7, TAS2R30, C5, ZBTB46,
PTGER3, MANEAL, RP11-439M15.1, INSM2, INA, NICOL1, TCAF1, DCC, NME7, NCAM1, LHX5, KIF5C, CHD7, STMN2, TAGLN3, LINGO1, DACH1, RP11-486B10.4, ZNF627, TEX14BP, RP11-299H22.3, CABP7, ZNF714, AUTS2, TMEM200C,
WNK2, ANKFN1, FAM218A, SOBP, KCNT2, TBR1, CH17-164J11.1, DHX9P1, CAMKV, LEMD1, PLET1, SRGAP3, ROBO3, CRMP1, FARP1, PDE3A, TMEM121B, CASK, MYT1, SLIT1, GNG4, REM2, CHAT, CCSER1, CEP162,
AC005752.10, LHX1, IGDCC3, CELF4, AC073063.10, BCORL1, STMN4, EFS, EBF1, CACNA2D1, GSE1, B3GAT3P1, ELAVL4, ZNF292, PLEKHA6, SESTD1, KRABD5, SANBR, GCK, TAS2R10, GDPD1, BEX1, OR13A1, TREH, SIM1,
RIMKLA, FBXL2, LHX9, AC010091.1, RIMS2, DISP3, RP11-188C12.2, TUT4, WFIKKN1, NKAIN1, RP11-329A14.2, GPR153, ACTG1P3, DNAJC22, KALRN, HSDL1, KIAA1549, CXXC4, RP11-382A20.3, NCKAP1, GABRB3, CARMIL3, RIC8B, AKAP9, SRRM3,
AC011155.1, CHRNA4, AC007256.5, MAGI3, MAP3K13, GNG8, TUBA1A, MAP2, ZNF431, CYP3A5, GNAL, RCOR2, PHF21B, MSANTD3-TMEFF1, RALGAPA1, ITIH2, AKR1B1P1, PCBP4, F2, RBP1, ELAVL2, FSIP2, ROBO1, FNDC5, AGAP1,
GDF11, CPNE9, NKAIN4, ATP5MKP1, CELF5, AC092881.1, RPL17P40, RFX3, NACAD, ZBTB20, CHRNA3, KIAA0408, GNAZ, GNG3, NAV1, ANK3, LRCH2, ZNF891, SEZ6L2, NSD3, CNTN2, DDAH2, CBFA2T2, CRABP1
